# Gq/11-coupled serotonin receptor activity

Organism: Macaca mulatta
Source: Gene Ontology annotations
Aspect: molecular function
Evidence codes: IEA electronic annotation

Combining with serotonin and transmitting the signal across the membrane by activation of the Gq/11 subunit of an associated cytoplasmic heterotrimeric G protein complex. The Gq/11 subunit subsequently activates phospholipase C and results in an increase in inositol triphosphate (IP3) levels.

Genes annotated directly (3):
- HTR2A (5-hydroxytryptamine receptor 2A): enables, IEA
- HTR2B (5-hydroxytryptamine receptor 2B): enables, IEA
- HTR2C (5-hydroxytryptamine receptor 2C): enables, IEA

Identifier: GO:0001587
Synonyms: serotonin receptor activity, coupled via Gq/11
Parent terms: is a G protein-coupled serotonin receptor activity
